# GO0016023 cytoplasmic membrane bounded vesicle

Organism: Homo sapiens
Source: miEAA, miRWalk GO mature

microRNAs (107):
- hsa-let-7a-5p
- hsa-let-7b-5p
- hsa-let-7i-5p
- hsa-miR-1-3p
- hsa-miR-100-5p
- hsa-miR-101-3p
- hsa-miR-101-5p
- hsa-miR-103a-3p
- hsa-miR-106b-5p
- hsa-miR-10a-5p
- hsa-miR-122-5p
- hsa-miR-1226-3p
- hsa-miR-1227-3p
- hsa-miR-1229-3p
- hsa-miR-124-3p
- hsa-miR-125a-5p
- hsa-miR-125b-5p
- hsa-miR-128-3p
- hsa-miR-130b-3p
- hsa-miR-133b
- hsa-miR-143-3p
- hsa-miR-145-5p
- hsa-miR-146a-5p
- hsa-miR-148a-3p
- hsa-miR-149-5p
- hsa-miR-150-5p
- hsa-miR-155-5p
- hsa-miR-15a-5p
- hsa-miR-16-5p
- hsa-miR-17-3p
- hsa-miR-17-5p
- hsa-miR-181a-5p
- hsa-miR-181b-5p
- hsa-miR-185-5p
- hsa-miR-186-5p
- hsa-miR-18a-3p
- hsa-miR-18a-5p
- hsa-miR-192-5p
- hsa-miR-193b-3p
- hsa-miR-196b-5p
- hsa-miR-19a-3p
- hsa-miR-19b-1-5p
- hsa-miR-19b-3p
- hsa-miR-200a-3p
- hsa-miR-200b-3p
- hsa-miR-200c-3p
- hsa-miR-204-5p
- hsa-miR-20a-5p
- hsa-miR-21-5p
- hsa-miR-210-3p
- hsa-miR-215-5p
- hsa-miR-218-5p
- hsa-miR-22-3p
- hsa-miR-221-3p
- hsa-miR-222-3p
- hsa-miR-224-5p
- hsa-miR-23b-3p
- hsa-miR-24-3p
- hsa-miR-25-3p
- hsa-miR-26a-5p
- hsa-miR-26b-5p
- hsa-miR-27a-3p
- hsa-miR-27b-3p
- hsa-miR-296-3p
- hsa-miR-30a-5p
- hsa-miR-30b-3p
- hsa-miR-30b-5p
- hsa-miR-30c-5p
- hsa-miR-3144-3p
- hsa-miR-32-5p
- hsa-miR-320a-3p
- hsa-miR-320c
- hsa-miR-324-3p
- hsa-miR-324-5p
- hsa-miR-330-5p
- hsa-miR-331-3p
- hsa-miR-335-5p
- hsa-miR-342-3p
- hsa-miR-34a-5p
- hsa-miR-373-3p
- hsa-miR-374a-5p
- hsa-miR-375-3p
- hsa-miR-378a-3p
- hsa-miR-421
- hsa-miR-423-5p
- hsa-miR-424-5p
- hsa-miR-425-3p
- hsa-miR-425-5p
- hsa-miR-484
- hsa-miR-505-3p
- hsa-miR-615-3p
- hsa-miR-616-5p
- hsa-miR-632
- hsa-miR-7-5p
- hsa-miR-744-5p
- hsa-miR-766-3p
- hsa-miR-769-3p
- hsa-miR-769-5p
- hsa-miR-877-3p
- hsa-miR-877-5p
- hsa-miR-9-5p
- hsa-miR-92a-3p
- hsa-miR-92b-3p
- hsa-miR-93-3p
- hsa-miR-93-5p
- hsa-miR-98-5p
- hsa-miR-99a-5p
